# positive regulation of ERAD pathway

Organism: Canis lupus familiaris
Source: Gene Ontology annotations
Aspect: biological process
Evidence codes: IBA biological aspect of ancestor; IEA electronic annotation; IMP mutant phenotype

Any process that activates or increases the frequency, rate or extent of ERAD pathway.

Genes annotated directly (2):
- BCAP31 (B cell receptor associated protein 31): involved in, IMP PMID:18555783; IEA
- TMEM259 (transmembrane protein 259): involved in, IBA; IEA

Genes annotated directly: involved in, IEA (9):
- HERPUD1 (homocysteine inducible ER protein with ubiquitin like domain 1)
- TMX1 (thioredoxin related transmembrane protein 1)
- BAG6 (BAG cochaperone 6)
- CAV1 (caveolin 1)
- RNFT2 (ring finger protein, transmembrane 2)
- SGTA (small glutamine rich tetratricopeptide repeat co-chaperone alpha)
- STUB1 (STIP1 homology and U-box containing protein 1)
- USP13 (ubiquitin specific peptidase 13)
- RNFT1 (ring finger protein, transmembrane 1)

Identifier: GO:1904294
Synonyms: positive regulation of endoplasmic reticulum-associated degradation; up regulation of endoplasmic reticulum-associated degradation; up regulation of ERAD pathway; up-regulation of endoplasmic reticulum-associated degradation; up-regulation of ERAD pathway; upregulation of endoplasmic reticulum-associated degradation
Parent terms: is a positive regulation of proteasomal protein catabolic process; is a regulation of ERAD pathway; is a positive regulation of response to endoplasmic reticulum stress
Regulates: positively regulates ERAD pathway
